# Retinal pigment epithelium atrophy

Organism: Homo sapiens
Source: DisGeNET, all sources
Class: Acquired Abnormality

Score below 0.1, mostly text-mined (7):
- RPE (ribulose-5-phosphate-3-epimerase)
- ARMS2 (age-related maculopathy susceptibility 2)
- ABCA4 (ATP binding cassette subfamily A member 4)
- CFH (complement factor H)
- PLXNA2 (plexin A2)
- HTRA1 (HtrA serine peptidase 1)
- MFRP (membrane frizzled-related protein)

UMLS: C1720251
